Organism: Bos taurus
Source: Gene Ontology annotations
Aspect: biological process
Evidence codes: IBA biological aspect of ancestor; IEA electronic annotation; ISS sequence or structural similarity

Genes annotated directly (5):
- RBFOX2 (RNA binding fox-1 homolog 2): involved in, IEA; ISS; IBA
- RBM4 (RNA binding motif protein 4): involved in, ISS; IBA; IEA
- NSRP1 (nuclear speckle splicing regulatory protein 1): involved in, IEA; ISS
- MYOD1 (myogenic differentiation 1): involved in, ISS PMID:9525963
- SAP18 (Sin3A associated protein 18): involved in, IEA; ISS

Genes annotated directly: involved in, IEA (11):
- CELF5 (CUGBP Elav-like family member 5)
- DDX17 (DEAD-box helicase 17)
- DDX5 (DEAD-box helicase 5)
- FMR1 (Fragile X messenger ribonucleoprotein 1)
- HNRNPA1 (heterogeneous nuclear ribonucleoprotein A1)
- RBM15 (RNA binding motif protein 15)
- RBM24 (RNA binding motif protein 24)
- RBM47 (RNA binding motif protein 47)
- SRRM4 (serine/arginine repetitive matrix 4)
- THRAP3 (thyroid hormone receptor associated protein 3)
- TIA1 (TIA1 cytotoxic granule associated RNA binding protein)

Genes annotated directly: involved in, IEA; IBA (5):
RBFOX3, CELF3, RBFOX1, WTAP, PUF60

Genes annotated directly: involved in, ISS (8):
- SRSF6 (serine and arginine rich splicing factor 6)
- TRA2B (transformer 2 beta homolog)
- SMU1 (SMU1 DNA replication regulator and spliceosomal factor)
- RBM8A (RNA binding motif protein 8A)
- RBMXL2 (RBMX like 2)
- EIF4A3 (eukaryotic translation initiation factor 4A3)
- RNPS1 (RNA binding protein with serine rich domain 1)
- RBM5 (RNA binding motif protein 5)

Genes annotated directly: involved in, ISS; IEA (4):
- ARGLU1 (arginine and glutamate rich 1)
- MAGOH (mago homolog, exon junction complex subunit)
- PTBP1 (polypyrimidine tract binding protein 1)
- THUMPD2 (THUMP domain containing 2)

Genes annotated directly: involved in, IBA; IEA (4):
- NOVA2
- RBM15B (RNA binding motif protein 15B)
- RBM25 (RNA binding motif protein 25)
- SRSF12 (serine and arginine rich splicing factor 12)

Genes annotated directly: involved in, IBA (8):
KHDRBS2, SRSF1, SRSF2, SRSF7, SRSF3, RBM14, RBM11, RBM7

GO term: regulation of alternative mRNA splicing, via spliceosome
Any process that modulates the frequency, rate or extent of alternative splicing of nuclear mRNAs.
Identifier: GO:0000381
Synonyms: regulation of alternative nuclear mRNA splicing, via spliceosome
Parent terms: is a regulation of mRNA splicing, via spliceosome
Regulates: regulates alternative mRNA splicing, via spliceosome
